GO term: glycylpeptide N-tetradecanoyltransferase activity
Species: Candida tropicalis MYA-3404
Database: Gene Ontology annotations
Description: Catalysis of the reaction: tetradecanoyl-CoA + glycyl-peptide = CoA + N-tetradecanoylglycyl-peptide.
Identifier: GO:0004379
Synonyms: N-myristoyltransferase activity
Parent terms: is a myristoyltransferase activity
Aspect: molecular function
Evidence codes: IEA electronic annotation

Genes annotated directly (1):
- NMT1 (glycylpeptide N-tetradecanoyltransferase): enables, IEA
